Organism: Homo sapiens
Source: DISEASES (Jensen lab), knowledge channel; confidence from 1 to 5

Genes annotated directly: confidence 5, MedlinePlus (5):
CBS MMADHC MTHFR MTR MTRR

Term: ICD10:E721
